Organism: Macaca mulatta
Source: Gene Ontology annotations
Aspect: molecular function
Evidence codes: IEA electronic annotation

Genes annotated directly (1):
- KAT2A (lysine acetyltransferase 2A): enables, IEA

GO term: histone H1-4K34 acetyltransferase activity
Catalysis of the reaction: acetyl-CoA + histone H1-4 L-lysine (position 34) = CoA + histone H1-4 N6-acetyl-L-lysine (position 34).
Identifier: GO:0140187
Parent terms: is a histone H1 acetyltransferase activity
